Organism: Homo sapiens
Source: Harmonizome dataset DISEASES Text-mining Gene-Disease Association Evidence Scores
Set type: disease
Association: gene-disease associations from automated text-mining of biomedical literature
Measurement: association by text-mining

Genes (73):
ATP7A, DNAH8, ATOX1, CP, DBH, ATP7B, ATP13A1, COX17, COX19, PAM, LOX, CCS, AP3S1, COPB1, COPZ1, SCO1, COMMD1, ATP11A, COG7, SNX27, AP1S1, SLC33A1, EPS15, RPLP2, SCO2,
TYR, PGK1, MKNK2, COX11, SLC16A2, TGOLN2, KIN, ALDH18A1, MKNK1, COPA, SOD2, SLC31A1, HIVEP3, ATP1A3, ST13, SUOX, ATP2A1, BPGM, PGAM2, MBD4, ASL, PGAM1, APPL1, ATP6V0A2, ACTB,
VCP, ATP13A2, TDO2, PRKD1, PYCR1, ACTG1, SDHAF2, ATP1A2, SLITRK1, ASS1, WNK1, IL2RG, HMOX2, NDP, TFF3, GAN, RAC3, FKBP4, RAC1, NPTX2, CXCR5, SLC2A1, IGF2R

Set: menkes disease
OMIM mapping confirmed by DO. [SN]. (Human Disease Ontology, DOID_1838)
